Organism: Homo sapiens
Source: miEAA, GO Annotations indirect mature

microRNAs (7):
hsa-let-7a-5p, hsa-let-7b-5p, hsa-let-7c-5p, hsa-miR-149-5p, hsa-miR-25-3p, hsa-miR-505-3p, hsa-miR-93-3p

microRNA set: regulatory region RNA binding (GO:0001069)
